Chromocenter
Homo sapiens, Harmonizome dataset COMPARTMENTS Text-mining Protein Localization Evidence Scores 2025

A region in which centric, heterochromatic portions of one or more chromosomes form a compact structure. (Gene Ontology, GO_0010369)

Link: http://amigo.geneontology.org/amigo/term/GO:0010369
Set type: cellular component
Association: protein-cellular component associations from automated text-mining of biomedical literature
Measurement: association by text-mining

Genes (882):
CBX1, CBX5, SUV39H1, H3-4, H3-5, H3-7, CBX3, MECP2, H2AC20, H2AC19, CENPA, SUV39H2, ZSCAN4, H2BC21, KMT5C, H4C7, H1-0, H4C15, SETDB1, ATRX, LBR, H2AZ1, SYCP3, DNMT1, CTCF,
H3C7, H2AZ2, UHRF1, AGO4, EHMT2, SMU1, SMARCA2, H1-1, H1-3, H1-2, MSL3, SMC5, LGALS4, TBPL1, TFPI, MSL2, FBL, LMNB1, PRR14, SMARCA4, PCNA, DNMT3A, SMARCA5, POU5F1, KMT5B,
DNMT3B, H2AC25, DNMT3L, TP53BP1, CTCFL, TRIM28, DAXX, BRDT, RAD21, CBX2, H1-7, H2BC1, ATM, CENPB, H2AX, NANOG, RAD21L1, PIWIL1, MORC1, CENPS-CORT, STAG3, SMC3, HDAC1, PIWIL4, DET1,
CXXC1, SPO11, SMC6, MDC1, SYCP1, HELLS, CHAF1A, BAZ2A, SAFB, NIPBL, LMNB2, RNF2, REC8, SMARCA1, LRWD1, MDFIC, COIL, H1-4, EZH2, EHMT1, SMC1B, TNP1, AURKB, DPPA2, SUN1,
KDM1A, NCAPD3, PHGDH, POLI, RAD51, DOT1L, SPAG4, DICER1, PRM2, DUX4, SOX2, INCENP, MACROH2A1, KDM4A, TET3, NPM1, H1-6, RNF8, TERF1, DPPA3, TET1, MBD6, SYCP2, HDAC3, CASZ1,
LMNA, BAZ1A, MYC, LIF, EED, JAG2, ATF7IP, KDM4E, MBD1, KAT5, H2AB1, TNP2, HJURP, STRA8, PRDM14, SETDB2, CRY2, HNMT, AGO1, BRCA1, SALL1, CDV3, NPM2, HDAC9, EMD,
CHD3, KMT5A, NCAPH2, LARP1, DNAJC5, SRSF2, SIN3A, MIS18BP1, BRD2, PRSS27, CNGA1, TDRD9, MSL1, H2BW1, H2BC9, H2BC17, HDAC2, SRCAP, XRCC6, XRCC5, CHD1, H2BC3, WAPL, NCAPG2, H2BK1,
RING1, H2BW2, H2BC12L, H2BC13, H2BC5, H2BC18, H2BC14, H2BC26, H2BC15, DDB2, H2BC11, YY1, H2BC12, HSPA4, TERB1, ZBTB4, TBL1XR1, SLBP, ZBED1, SUN2, TOPBP1, RNF168, ATRIP, KLF4, TEX12,
TDG, BRD4, PHRF1, ZMYM2, MEIKIN, GAPDH, FBF1, CAMKMT, CHD4, ACTRT1, NCOR1, TP53, ZBTB38, HDAC8, BANF1, MAU2, TIMM8A, ESPL1, DPPA4, SUZ12, TAAR9, PIWIL2, SYCE1, RNF17, SGO1,
TMEM97, RPL15, MBD4, ESRRB, DEK, HDLBP, SIRT2, SCML2, BEND3, NCAPD2, ZPR1, KAT2A, GTF2A1, XRCC1, AURKC, SMARCAD1, COMMD3-BMI1, HIRA, SLC39A1, ASPH, SUPV3L1, CECR2, BSPRY, RAD50, H2AC1,
SIL1, KAT2B, DDB1, KAT8, ZXDB, ZBTB33, CDYL, HORMAD1, MYB, CENPC, H1-5, ZKSCAN7, CHD6, SIRT1, KDM4B, BPTF, CDT1, ZNF501, ZNF629, ZNF763, ZNF44, TBP, H1-8, ZNF436, SRSF1,
HASPIN, SLCO6A1, SMC4, ZNF512, NUP153, UBE2I, EP400, CDCA8, RPL32, PSMD5, ZNF296, XPO7, ZNF569, CCDC136, CCNB1IP1, ZBTB7B, PAX6, LIN28A, SMCHD1, SUMO1, RAD52, SCAI, MED26, MSH4, TMEM92,
LEMD3, PMEPA1, CHIA, CDX2, DDA1, TRIM66, PHC3, HORMAD2, TAF3, WDHD1, ZFP42, UHRF2, ZBTB16, DENND4B, AGO3, SENP7, PMCH, SYCE2, BANF2, H2AB2, DEFB105B, DBF4, RNF4, OIP5, PLK1,
UBE3D, CBX7, NCAPH, SYNE3, DNAH8, PARG, CDK1, PARP1, MORC2, PHF8, ATXN7, ADAD2, DRGX, CDC6, DAZL, EZH1, MAJIN, SRY, HNRNPU, RBFOX3, USP7, LSM10, CENPX, RBBP8, HOOK2,
SMARCC1, SOX30, TOP2A, PRH1, RCOR1, TUBGCP3, KDM4D, GPR160, PRDM9, DDX4, PRH2, TET2, MBD5, SERPINA2, ZNF597, RNF212, IHO1, HOXC13, PXDN, PYDC1, BEND2, SETD1A, CHEK1, NSMCE1, HFM1,
KDM5B, SFPQ, CHEK2, LSM11, ZFHX2, UNC45B, DEFB105A, NSMCE2, PWWP2A, ACSM1, GZMM, UBN2, OR6C2, EZHIP, DIDO1, STAG2, ZFP57, WIPF1, H3-3B, GUSB, KASH5, MORC4, CENPT, GTF3C1, ORC6,
SLC25A3, NFATC2IP, HAT1, UBN1, ESCO1, FMR1, CCDC169-SOHLH2, FOXG1, FEN1, SNTG1, IKZF1, FKBP6, STK31, H1-10, PHF3, MECOM, MORF4L1, PRKDC, TAF7L, CHAF1B, NASP, ANP32E, DDX5, KBTBD8, EXOSC10,
BRD3, UBTF, SYCE3, RBBP4, KLHL14, RBMY1F, TICRR, BEND6, SSRP1, PRDM2, EXD3, SEH1L, MSH5, LEMD2, SUPT16H, KDM2B, DNTT, PARP2, CDC27, MYOD1, TRIP13, HBB, MED14, MAEL, GATA6,
TAF1, GOLGA8F, BUB1, PRR20E, LOC102723407, GLB1, HOXA9, PDE6B, ACTL6A, WDR82, SALL4, MYH14, EP300, KDM4C, CDKN2A, PXDNL, OR51M1, GMCL2, CDK2, ASF1A, FOXA2, CDK11A, ADAP2, CENPF, SYNE1,
KDM2A, TDRD1, KMT2A, ZP3, PAX9, RAB6C, SATB1, JARID2, PYGO1, RBL2, RIOX1, RYBP, BDNF, DHFR, SMC1A, FKBP10, GATAD2A, AHCTF1, DPEP3, AGO2, SCN11A, TEAD4, MYO1A, UIMC1, TBL1X,
RCOR2, MTF2, MACROH2A2, C1D, SNRPN, ORC5, SRRM2, ZMPSTE24, PDS5A, NDC80, MPG, SETD2, TSSK1B, TLK2, MAP3K21, MYOG, MLH1, KDM6A, MTBP, PML, REC114, SUMO2, ESCO2, MIS18A, SKI,
CDC7, GATA1, KIF12, SYNE2, MAP3K9, KAT7, TFCP2L1, MCM4, ATXN7L2, CENPI, SMARCB1, GOLGA6L6, ATXN7L1, NPM3, ZCWPW1, NPAS4, MPHOSPH8, HID1, HMGN5, TEX30, BRWD3, ZNF512B, PAX3, ANAPC7, RAP1GDS1,
UBE3A, MED30, TRIM24, ZBTB24, FNDC11, SOX9, PRMT6, FBXO38, DUXA, PRPF40B, CCNA1, DROSHA, STUB1, H2AC4, CUL4A, FJX1, CBX4, TRDMT1, TARBP2, SCN8A, KMT2B, SHKBP1, MAP3K10, TADA2B, NFYA,
DNAJB9, WIZ, GTF2B, OR4Q3, ECEL1, ZNF98, GATA4, YBX2, EXO1, LIG4, MYO3B, CASP8AP2, INO80C, DEFB1, YTHDC1, RNF169, CDC45, BRWD1, SOX17, H2AC11, OTX2, NR5A2, BRCA2, BAZ1B, NSD2,
OR4M2B, TAAR1, OR51B6, ACRV1, CRY1, BRD7, BRD1, MSANTD2, MMP10, MSI1, SOX1, DSN1, PRMT5, PRDM1, RHOD, TSSK2, CCNL2, CCNA2, POLD2, BIRC5, E2F1, POTEF, CRX, TBX3, ZNF534,
GFER, NEUROG2, CFDP1, USP17L1, BEND5, CHD7, H3C13, AKAP4, CARM1, NSMCE4A, CNOT1, HOXC5, ACTR6, GCNA, ING3, RAD18, TEX15, POLR2A, OR4N4, NACC1, LEFTY1, NPPC, CENPW, EPC1, CUL4B,
RBMY1D, GOLGA6L1, ERCC3, PAICS, CREB1, COL23A1, SIM2, HMGA2, TDRD6, KLF1, HCFC1, NR6A1, SAMD7, CD151, ADCY10, GLYATL1, USP36, HMBS, TDRD5, HPRT1, WT1, TONSL, NAP1L1, IGSF11, NUP107,
CHTOP, UBA2, HOXD1, HOXC4, SLC25A24, BEND7, HSFX2, RFC3, SUPT5H, CDCA5, OR51V1, GGACT, HMGA1, PHC1, SUN5, ELOVL2, SUPT6H, CHML, MAD2L2, PHF13, TCEA1, LLGL2, BIN2, SETD7, NSD1,
BMP7, RFWD3, PNKD, PCYT1A, XRCC4, AREG, CTNNB1, SUN3, CDC5L, REV1, PAXIP1, JMJD1C, POLR1B, EWSR1, ZNF579, LHX2, FGF13, SHH, UBTFL1, CHRNB4, ZCWPW2, PRMT1, GALK1, EOMES, IGF2,
CHRNE, UNC93B1, SETD4, UTF1, GSTM4, PDS5B, CASP3, DPY19L2, MDM2, TDP2, SPOCD1, HOXB5, TMPO, NRL, WDR5B, MAGEC1, BICC1, ZNF317, MYO1B, HOXD8, GFAP, MORC3, RNF20, PLET1, ZNF462,
LRIF1, PCGF1, FOS, NUCB1, KDM4F, BICRA, TBX1, FBXW2, TLCD5, NXF3, HSPB3, TERT, SSH3, LMBR1, ZBED5, TINF2, NUMA1, CENPH, ARID2, DDX39B, BLM, SPPL3, UBE2B, PEG10, SNRK,
PTTG2, PIAS4, POLR1A, ALDH1L2, MCM3, PLPP7, NUF2, BUB3, PTTG1, SFI1, BMP4, TAF5, ENO2, RFC2, ST3GAL4, CETN1, CETN2, HPSE, XPO6, HOMER2, SUDS3, MCPH1, LIN54, PHF1, DUXB,
ASF1B, MIS12, GSTZ1, PEG3, NR2E3, NES, RECQL4, PRDM16, NUP160, TUBGCP4, ADAT2, TBPL2, UBE2A, RPS3A, ASZ1, WNT6, SRSF3, SCYL3, NR0B1, PRMT8, DLX5, PCDHB5, LHCGR, MATK, SP2,
TASOR, KDM1B, SEMA4F, CABIN1, SLC1A5, ZER1, PUM1, ESR1, CADM1, ENY2, MCM10, ZIM3, PSPC1, FGF4, HMGB2, IPO9, PRR14L, FUS, GATA2, INSYN2A, TOP2B, SCRIB, ADNP, SRSF10, TPRX1,
KIRREL3, LSM2, LHX9, MCMBP, BCL11B, EGF, GOLGA6A, STN1, DYRK3, KCNT1, METTL3, ASCL1, PCGF2, SCN10A, APEX2, DLK1, SMG1, CDIPT, HOXA4, SPACA5, PABPC1, HDAC6, FUT4, XPA, POLK,
RBM15, H2BC4, NPAT, NUP98, HOXA7, NRM, TPH1
